# Chronic lymphocytic leukaemia refractory

Organism: Homo sapiens
Source: Enrichr library DisGeNET
Set type: genes associated with a disease
Resource: https://www.disgenet.org

Genes (15):
ANXA7, BCL2, BIRC3, CD52, FCGR3A, IBTK, MIR34A, MIR34B, NFKB1, NOTCH1, PIK3CD, PNP, SAMHD1, SF3B1, TP53
